Organism: Mus musculus
Source: Alliance of Genome Resources disease annotations
Evidence codes: IEA electronic annotation; TAS traceable author statement

Associated genes (2):
- Tor1a (torsin family 1, member A (torsin A)): implicated via orthology, IEA based on TOR1A (Hsa)
- Cacna1a (calcium channel, voltage-dependent, P/Q type, alpha 1A subunit): implicated, TAS PMID:22850483; TAS (Cacna1a<tg>) PMID:22850483

Further genes annotated to more specific terms (6):
- Tubb4a (tubulin, beta 4A class IVA)
- Tor1b (torsin family 1, member B)
- Tor3a (torsin family 3, member A)
- Hpca (hippocalcin)
- Thap1 (THAP domain containing, apoptosis associated protein 1)
- Tor2a (torsin family 2, member A)

Disease: generalized dystonia
A dystonia that affects most or all of the body.
Identifier: DOID:0050835
Synonyms: fragments of torsion dystonia; idiopathic familial dystonia; idiopathic non-familial dystonia; symptomatic torsion dystonia
Parent terms: is a dystonia
Child terms with annotated genes: Dystonia Musculorum Deformans (7)
